# regulation of acute inflammatory response to antigenic stimulus

Organism: Rattus norvegicus
Source: Gene Ontology annotations
Aspect: biological process
Evidence codes: ISO sequence orthology

Any process that modulates the frequency, rate, or extent of an acute inflammatory response to an antigenic stimulus.

Genes annotated directly (1):
- Pla2g2d (phospholipase A2, group IID): involved in, ISO

Further genes annotated to more specific terms (23):
Adcyap1 Btk C3 Ccr7 Cnr1 Fcer1a Fcer1g Fcgr1a Fcgr2a Fcgr2b Fut7 Igg-2a Igh-6 Il20rb LOC134481532 Npy Npy1r Npy5r Park7 RT1-A2 Selenos Spn Zp3

Identifier: GO:0002864
Parent terms: is a regulation of acute inflammatory response; is a regulation of inflammatory response to antigenic stimulus
Regulates: regulates acute inflammatory response to antigenic stimulus
Child terms with annotated genes: negative regulation of acute inflammatory response to antigenic stimulus (8); positive regulation of acute inflammatory response to antigenic stimulus (14); regulation of hypersensitivity (16)
